Organism: Homo sapiens
Source: Probes & Drugs

Targets (6):
- FBXO3 (F-box protein 3): biochemical pActivity 4.8
- GRM4 (glutamate metabotropic receptor 4): cellular pActivity 5.62
- KDM4E (lysine demethylase 4E): biochemical pActivity 4.65
- NPC1 (NPC intracellular cholesterol transporter 1): biochemical pActivity 5.5
- RAB9A (RAB9A, member RAS oncogene family): biochemical pActivity 5.4
- SMN1 (survival of motor neuron 1, telomeric): biochemical pActivity 4.45

Compound: N-(3,4-Dimethoxyphenyl)picolinamide
